phosphatase regulator activity
Homo sapiens, Harmonizome dataset GO Molecular Function Annotations 2015

Modulates the activity of a phosphatase, an enzyme which catalyzes of the removal of a phosphate group from a substrate molecule. (Gene Ontology, GO_0019208)

Link: http://amigo.geneontology.org/amigo/term/GO:0019208
Set type: molecular function

Genes (76):
PPP1R36 PPP2R5E PPP1R35 PPP1R11 SAG PPP2R5C PPP2R5A PTN LMTK2 URI1 TESC RCAN2 CABIN1 EIF2AK2 BMP2 SET FRS2 PPP1R3B PPP1R8 PPP1R2 ARPP19 RCAN3 DMPK WBP11 SHOC2
PPP1R27 PHACTR4 PPP2R5D PPP1R14D PPP2R2C PPP1R14C B3GAT3 UBXN2B PPP1R1C PPP1R1A PHACTR2 NSFL1C PPP1R17 PPP2R2B ANP32E PPME1 PHACTR3 ELFN2 PPP1R14A PPP1R26 PPP4R1 PPP2R3A PPP4R2 PPP1R9B SH3RF2
GTF2F1 PTPA SBF2 IGFBP3 PPP4R4 PPP1R16B IGBP1 PPP2R5B BMP2K PHACTR1 PPP1R1B ELFN1 ZEB2 ANKLE2 ENSA UBXN2A PPP1R15A RCAN1 PPP2R2D PPP1R14B PPP1R37 PPP1R7 PPP1R10 PPP1R12A PPP2R2A
PPP2R1A
